BL1049 (C11orf30)
Homo sapiens, Harmonizome dataset NURSA Protein Complexes

Set type: protein complex
Association: protein-protein complex associations by identification of protein in complex recovered using IP-MS
Measurement: protein complex by immuno-precipitation followed by mass spectrometry

Genes (128):
ACTB, ACTC1, ACTG1, ACTG2, API5, C9orf78, CCT2, CCT4, CCT5, CHD8, COPZ1, CUL2, DCD, DDX17, DDX39A, DDX5, DMAP1, DNAAF10, DOCK9, DSP, DYNLL2, EEF1A1, EEF1A2, EEF1G, EIF4A2,
ELOB, EMSY, EPRS1, FHL3, FNBP4, FREM1, FUBP1, GPHN, GTF2I, GTSE1, H1-3, H2BC10, HDAC1, HLTF, HNRNPH1, HNRNPK, HNRNPM, HNRNPU, HSP90AA1, HSP90AB1, HSPA1B, HSPA1L, HSPA2, HSPA5, HSPA6,
HSPA8, HSPB1, HSPD1, IQGAP1, KIF23, KIF2C, LMNA, LOC100131132, LZTS3, MAD1L1, MAD2L1, MATR3, MKI67, MOB1A, MSH6, MTA2, MYO1F, NEB, NOLC1, NONO, NUMA1, OXSR1, PALLD, PARP1, PCBP1,
PCBP2, PCM1, POLR1A, POLR1E, PRDX1, PSMC6, PTBP1, QKI, RAB11A, RACGAP1, RANBP2, RANGAP1, RAVER1, RBBP4, RBM25, RFC2, RFC3, RFC4, RFC5, RIF1, RPRD2, RPS12, RPS27A, RPS8, RUVBL1,
RUVBL2, S100A9, SEPTIN9, SFPQ, SHOC1, SMARCC2, SPTBN1, TARDBP, TCOF1, TOP2A, TOP2B, TRIM21, TRIM28, TUBA1B, TUBA1C, TUBA3E, TUBB, TUBB2A, TUBB4B, TUBB6, TUBB7P, TXN, U2AF2, WRNIP1, XPO4,
ZBTB35, ZNF213, ZNF3
